Pathway: CXCR4 Signaling Pathway
Species: Rattus norvegicus
Database: SMPDB, Enrichment Map gene sets
Identifier: SMP0064625
Note: members projected from human orthologs

Genes (20):
- Hras (HRas proto-oncogene, GTPase)
- Ptk2b (protein tyrosine kinase 2 beta)
- Gnaq (G protein subunit alpha q)
- Nfkb1 (nuclear factor kappa B subunit 1)
- Gnai1 (G protein subunit alpha i1)
- Pik3c2g (phosphatidylinositol-4-phosphate 3-kinase, catalytic subunit type 2 gamma)
- Cxcl12 (C-X-C motif chemokine ligand 12)
- Pxn (paxillin)
- Nfkbia (NFKB inhibitor alpha)
- Ptk2 (protein tyrosine kinase 2)
- Mapk1 (mitogen activated protein kinase 1)
- Gngt1 (G protein subunit gamma transducin 1)
- Map2k1 (mitogen activated protein kinase kinase 1)
- Cxcr4 (C-X-C motif chemokine receptor 4)
- Plcg1 (phospholipase C, gamma 1)
- Bcar1 (BCAR1 scaffold protein, Cas family member)
- Mapk3 (mitogen activated protein kinase 3)
- Gnb1 (G protein subunit beta 1)
- Raf1 (Raf-1 proto-oncogene, serine/threonine kinase)
- Crk (CRK proto-oncogene, adaptor protein)
